Organism: Homo sapiens
Source: Probes & Drugs

Targets (12):
- MAPKAPK2 (MAPK activated protein kinase 2): inhibitor; biochemical pActivity 5.83
- MAPK14 (mitogen-activated protein kinase 14): inhibitor; biochemical pActivity 5.98
- PIM2 (Pim-2 proto-oncogene, serine/threonine kinase): inhibitor; biochemical pActivity 5.71
- MAPK13 (mitogen-activated protein kinase 13): biochemical pActivity 6.26
- PIM3 (Pim-3 proto-oncogene, serine/threonine kinase): inhibitor; biochemical pActivity 5.84
- PHKG2 (phosphorylase kinase catalytic subunit gamma 2): inhibitor; biochemical pActivity 5.63
- RIPK2 (receptor interacting serine/threonine kinase 2): inhibitor; biochemical pActivity 6.69
- RAF1 (Raf-1 proto-oncogene, serine/threonine kinase): biochemical pActivity 6.68
- MAPK12 (mitogen-activated protein kinase 12): biochemical pActivity 6.26
- PKN3 (protein kinase N3): inhibitor; biochemical pActivity 5.88
- NQO2 (N-ribosyldihydronicotinamide:quinone dehydrogenase 2): inhibitor; biochemical pActivity 6.88
- MAPK11 (mitogen-activated protein kinase 11): biochemical pActivity 6.26

Compound: SB-610250
